microRNA set: GO0006596 polyamine biosynthetic process
Species: Mus musculus
Database: miEAA, miRWalk GO mature

microRNAs (8):
- mmu-miR-181a-5p
- mmu-miR-27a-3p
- mmu-miR-297a-5p
- mmu-miR-30e-5p
- mmu-miR-340-5p
- mmu-miR-362-5p
- mmu-miR-378a-3p
- mmu-miR-7b-5p
